# central canal

Organism: Danio rerio
Source: ZFIN single-gene phenotypes, by affected structure or process
Aspect: zebrafish anatomy

Spinal cord structure that is part of the ventricular system and is filled with cerebral-spinal fluid and runs the length of the spinal cord.

Genes whose perturbation gives this phenotype (50):
- unm_tm126: (quality) unm_tm126<tm126> ZDB-PUB-060503-2
- mib1 (MIB E3 ubiquitin protein ligase 1): (morphology) mib1<ta52b/ta52b>; sqet33Et/+ ZDB-PUB-130308-5
- sspo (SCO-spondin): (lacks all parts of type Reissner's fiber) sspo<icm15/icm15> ZDB-PUB-180731-1; (lacks all parts of type Reissner's fiber) sspo<icm13/icm13> ZDB-PUB-180731-1
- yug: (quality) yug<tc1/tc1> ZDB-PUB-060503-2
- foxh1 (forkhead box H1): (absent) foxh1<ty68b/ty68b> ZDB-PUB-970210-11
- scrib (scribble planar cell polarity protein): (branched) scrib<rw16/rw16> ZDB-PUB-110103-23; (disorganized) scrib<rw16/rw16> ZDB-PUB-110103-23
- pals1a (protein associated with LIN7 1, MAGUK p55 family member a): (malformed) pals1a<m520/m520> ZDB-PUB-081001-10
- ptk7a (protein tyrosine kinase 7a): (increased amount) ptk7a<hsc9/hsc9> ZDB-PUB-200511-1
- kif3a (kinesin family member 3A): (cilium absent) kif3a<sa1617/sa1617> ZDB-PUB-160519-37
- blo: (shape) blo<tm289/tm289> ZDB-PUB-970210-9; (quality) blo<tm289> ZDB-PUB-060503-2
- kif3b (kinesin family member 3B): (cerebrospinal fluid circulation decreased occurrence) kif3b<jj203/jj203> ZDB-PUB-181114-25
- dre-mir-132-1 (microRNA 132-1): (malformed) WT + MO1-dre-mir-132-1 ZDB-PUB-140819-1
- ift88 (intraflagellar transport 88 homolog): (has fewer parts of type ependymal cell motile cilium) ift88<tz288/tz288> ZDB-PUB-221220-6; (cerebrospinal fluid circulation decreased occurrence) ift88<tz288/tz288> ZDB-PUB-181114-25
- cep131 (centrosomal protein 131): (cilium decreased length) WT + MO1-cep131 ZDB-PUB-090310-1
- fal: (quality) fal<m371> (AB) ZDB-PUB-060503-2; (decreased size) fal<m371/m371> (AB) ZDB-PUB-970210-10
- daw1 (dynein assembly factor with WD repeats 1): (motile cilium decreased cellular motility) daw1<b1403/b1403> (AB) ZDB-PUB-220622-4
- cfap298 (cilia and flagella associated protein 298): (detection of mechanical stimulus decreased occurrence) cfap298<tm304/tm304>; icm07Tg (AB/TL) ZDB-PUB-180921-2; (cerebrospinal fluid circulation decreased rate) cfap298<tm304/tm304> ZDB-PUB-200110-11; (collapsed) cfap298<tm304/tm304> ZDB-PUB-200110-11; 2 more
- kif7 (kinesin family member 7): (cilium elongated) kif7<co63/+> (AB) ZDB-PUB-210101-23
- pkd2l1 (polycystic kidney disease 2-like 1): (mechanoreceptor cell decreased functionality) pkd2l1<icm02/icm02>; icm07Tg (AB/TL) ZDB-PUB-180921-2; (detection of mechanical stimulus decreased occurrence) pkd2l1<icm02/icm02>; icm07Tg (AB/TL) ZDB-PUB-180921-2; (mechanoreceptor cell decreased functionality) pkd2l1<icm02/icm02> (AB/TL) ZDB-PUB-180921-2; 2 more
- unm_tg310a: (morphology) unm_tg310a<tg310a/tg310a> ZDB-PUB-970210-11; (quality) unm_tg310a<tg310a> ZDB-PUB-060503-2
- zmynd10 (zinc finger, MYND-type containing 10): (cerebrospinal fluid circulation decreased occurrence) zmynd10<ouc2011/ouc2011> ZDB-PUB-181114-25; (cerebrospinal fluid circulation decreased occurrence) zmynd10<ouc2012/ouc2012> ZDB-PUB-181114-25
- sox3 (SRY-box transcription factor 3): (unlumenized) WT + MO1-sox3 + MO2-sox3 ZDB-PUB-080630-4
- ccdc88c (coiled-coil and HOOK domain protein 88C): (decreased diameter) ccdc88c<bu8/bu8> ZDB-PUB-200422-183; (decreased diameter) ccdc88c<bu9/bu9> ZDB-PUB-200422-183
- flw: (decreased size) flw<m735/m735> (AB) ZDB-PUB-970210-10; (quality) flw<m735> (AB) ZDB-PUB-060503-2
- kif6 (kinesin family member 6): (dilated) kif6<gw326/gw326> ZDB-PUB-181127-83
- wnt5b (wingless-type MMTV integration site family, member 5b): (bent) wnt5b<te1c/te1c> ZDB-PUB-970210-12; (bent) wnt5b<ti265/ti265> ZDB-PUB-970210-12; (bent) wnt5b<th278/th278> ZDB-PUB-970210-12; 3 more
- gja1b (gap junction protein alpha 1b): (cerebrospinal fluid circulation decreased process quality) AB + MO6-gja1b ZDB-PUB-200422-170; (cerebrospinal fluid circulation decreased process quality) gja1b<cms6/cms6> ZDB-PUB-200422-170
- adamts9 (ADAM metallopeptidase with thrombospondin type 1 motif, 9): (increased diameter) adamts9<stl316/stl316> ZDB-PUB-201209-13
- ippk (inositol-pentakisphosphate 2-kinase): (cilium decreased functionality) WT + MO1-ippk ZDB-PUB-071210-31; (cilium decreased length) WT + MO1-ippk ZDB-PUB-071210-31
- zic6 (zic family member 6): (morphology) sqet33Et + MO1-zic6 ZDB-PUB-130308-5
- nme5 (NME/NM23 family member 5): (cilium movement process quality) hsc5Tg + MO1-nme5 ZDB-PUB-200403-112
- atp1a1a.1 (ATPase Na+/K+ transporting subunit alpha 1a, tandem duplicate 1): (decreased thickness) atp1a1a.1<m273/m273> (AB) ZDB-PUB-970210-14
- pard3ab (par-3 family cell polarity regulator alpha, b): (increased size) WT + MO8-pard3ab ZDB-PUB-140101-23
- unm_tz227c: (morphology) unm_tz227c<tz227c/tz227c> ZDB-PUB-970210-11; (quality) unm_tz227c<tz227c> ZDB-PUB-060503-2
- foxj1a (forkhead box J1a): (decreased diameter) foxj1a<nw2/nw2> ZDB-PUB-200110-11; (curved) foxj1a<nw2/nw2> ZDB-PUB-200110-11; (collapsed) foxj1a<nw2/nw2> ZDB-PUB-200110-11; 2 more
- pard6gb (par-6 family cell polarity regulator gamma b): (malformed) pard6gb<s441/s441> ZDB-PUB-081001-10; (malformed) WT + MO1-pard6gb ZDB-PUB-081001-10
- cep70 (centrosomal protein 70): (cilium decreased length) WT + MO1-cep70 ZDB-PUB-090310-1
- septin15 (septin 15): (has fewer parts of type ependymal cell cilium) WT + MO1-septin15 ZDB-PUB-140410-21
- dnaaf1 (dynein axonemal assembly factor 1): (decreased diameter) dnaaf1<tm317b/tm317b> ZDB-PUB-200110-11; (curved) dnaaf1<tm317b/tm317b> ZDB-PUB-200110-11; (collapsed) dnaaf1<tm317b/tm317b> ZDB-PUB-200110-11; 1 more
- gli1 (GLI family zinc finger 1): (morphology) gli1<tm276b/tm276b> ZDB-PUB-970210-11; (morphology) gli1<ts269/ts269> ZDB-PUB-970210-11; (quality) gli1<tm276b/tm276b> ZDB-PUB-060503-2; 2 more
- dzip1 (DAZ interacting zinc finger protein 1): (decreased size) dzip1<ts294e/ts294e> ZDB-PUB-970210-11; (decreased size) dzip1<tm79a/tm79a> ZDB-PUB-970210-11
- ift172 (intraflagellar transport 172): (has fewer parts of type ependymal cell motile cilium) ift172<uab11/uab11> (AB) ZDB-PUB-221220-6
- balh: (morphology) balh<tp71d/tp71d> ZDB-PUB-970210-11
- sps: (morphology) sps<to2e/to2e> ZDB-PUB-970210-11; (quality) sps<th279b> ZDB-PUB-060503-2; (morphology) sps<th279b/th279b> ZDB-PUB-970210-11; 1 more
- csf1ra (colony stimulating factor 1 receptor, a): (decreased diameter) csf1ra<j4blue/j4blue>; zf305Tg ZDB-PUB-111019-5
- dstyk (dual serine/threonine and tyrosine protein kinase): (decreased diameter) dstyk<s739/s739> ZDB-PUB-200130-13
- ift54 (intraflagellar transport 54): (decreased diameter) traf3ip1<tp49d/tp49d> ZDB-PUB-200110-11; (curved) traf3ip1<tp49d/tp49d> ZDB-PUB-200110-11; (collapsed) traf3ip1<tp49d/tp49d> ZDB-PUB-200110-11; 1 more
- prkci (protein kinase C, iota): (increased size) WT + MO3-prkci ZDB-PUB-140101-23
- cep290 (centrosomal protein 290): (cilium decreased length) AB/TU + MO7-cep290 ZDB-PUB-210623-4
- ccdc57 (coiled-coil domain containing 57): (increased area) ccdc57<ouc2034/ouc2034> ZDB-PUB-230303-42; (cerebrospinal fluid circulation decreased process quality) ccdc57<zf4094/zf4094> (AB) ZDB-PUB-230122-6; (dilated) ccdc57<ouc2034/ouc2034> ZDB-PUB-230303-42; 1 more

Further genes annotated to more specific terms (5):
- dnah10 (dynein axonemal heavy chain 10)
- vangl2 (VANGL planar cell polarity protein 2)
- odad3 (outer dynein arm docking complex subunit 3)
- chl1a (cell adhesion molecule L1 like a)
- katnb1 (katanin regulatory subunit B1)

Identifier: ZFA:0000938
Synonyms: canalis centralis; neural lumen
Parent terms: is a anatomical entity; is a multi-tissue structure; part of spinal cord; part of ventricular system
Child terms with annotated genes: Reissner's fiber (12)
